Organism: Sus scrofa
Source: Gene Ontology annotations
Aspect: biological process
Evidence codes: IBA biological aspect of ancestor; IEA electronic annotation

Genes annotated directly (3):
- CCNK (cyclin K): involved in, IBA
- CCNT1 (cyclin T1): involved in, IBA
- CCNT2 (cyclin T2): involved in, IBA

Genes annotated directly: involved in, IEA (6):
- ELL3 (elongation factor for RNA polymerase II 3)
- PARP1 (poly(ADP-ribose) polymerase 1)
- SCAF8 (SR-related CTD associated factor 8)
- SUPT16H (SPT16 homolog, facilitates chromatin remodeling subunit)
- SUPT4H1 (SPT4 homolog, DSIF elongation factor subunit)
- SUPT5H (SPT5 homolog, DSIF elongation factor subunit)

Further genes annotated to more specific terms (16):
A0A5G2QB68, BRD4, BTBD18, CDC73, CDK12, CDK13, CTNNB1, ELL, ELL2, GTF2F1, LDB1, PPP1R10, PWWP2B, TOX4, WDR82, ZMYND8

GO term: positive regulation of DNA-templated transcription, elongation
Any process that activates or increases the frequency, rate or extent of transcription elongation, the extension of an RNA molecule after transcription initiation and promoter clearance by the addition of ribonucleotides catalyzed by a DNA-dependent RNA polymerase.
Identifier: GO:0032786
Synonyms: positive regulation of DNA-dependent transcription, elongation; positive regulation of transcription elongation, DNA-dependent
Parent terms: is a regulation of DNA-templated transcription elongation; is a positive regulation of DNA-templated transcription
Regulates: positively regulates DNA-templated transcription elongation
Child terms with annotated genes: positive regulation of transcription elongation by RNA polymerase II (20)
